Organism: Rattus norvegicus
Source: SMPDB, Enrichment Map gene sets
Note: members projected from human orthologs

Genes (7):
- Gnb1 (G protein subunit beta 1)
- Prkcb (protein kinase C, beta)
- Gnaq (G protein subunit alpha q)
- Nfkb1 (nuclear factor kappa B subunit 1)
- Itpr1 (inositol 1,4,5-trisphosphate receptor, type 1)
- Hrh1 (histamine receptor H 1)
- Plcb1 (phospholipase C beta 1)

Pathway: Astemizole H1-Antihistamine Action
Identifier: SMP0059897
